Organism: Homo sapiens
Source: ChEA3 tissue library, liver
Content: genes co-expressed with the factor in samples of this tissue

Co-expressed genes (300):
ZNF777, SNAPC4, ZNF282, SCNN1D, ANAPC2, GTF2H4, DMAP1, RNF31, RXRB, CPSF7, DHX16, CHERP, RECQL5, MEN1, AC004985.12, CDAN1, UPF1, ANKRD23, SRRT, ZNF76, METTL25B, SMPD4, PLA2G4B, TARBP2, COASY,
TPRA1, USP19, FXR2, TUT1, NELFB, AC068134.10, WIPI2, CMTR1, AKAP8, DDX54, FRS3, GIGYF1, PRPF40B, ZBTB48, PELP1, ZMYND19, ZNF707, DDX23, AGAP3, ABCB8, HDGF, MYH3, MAP2K7, LAS1L, TJAP1,
DAZAP1, RNF25, FASTK, SLC2A4RG, PLAC8L1, MED24, STK36, KCTD2, NDOR1, NCAPH2, IL17RC, ZMIZ2, REPIN1, ATAD3B, NUDCD3, VAV2, BGLAP, COG4, NOC4L, MKS1, GRIN2C, XAB2, RP4-800G7.2, BRPF1, TPCN1,
PPP1R12C, ACTR5, ELAC2, PEX14, ATXN7L2, CH507-9B2.1, SPOUT1, ACAD9, CCAR2, SH2B1, KLHDC4, TELO2, DDX51, AC093838.4, IGHMBP2, DAGLB, GTF3C5, PRMT7, BRF1, QSOX2, ATF6B, EIF4G1, FBF1, RP11-434D2.10, SETD1A,
SH3BP5L, PPP1R26, DVL1, LSM14B, INO80E, DDX31, NOC2L, INTS15, C22orf46P, DCAF15, CNTROB, RTEL1, RBM10, TRAF2, PPP2R3B, ZNF783, ARFGAP2, BAG6, INTS1, CLASRP, PCSK4, INO80B, INTS11, MGAT5B, FTSJ3,
FANCG, ZNF767P, INPP5E, SAFB, WDR4, FAM229A, ESS2, GPS1, ZDHHC18, ADAM11, SART1, GGA3, DOLPP1, ENTR1, TRIM28, KAT2A, PDXK, ZBTB12, ULK1, PRCC, TYSND1, COPS7B, TAF1C, NOL6, POLM,
MTA1, ZNF572, ADCK2, FAAHP1, ARHGAP39, ZNF362, ENGASE, SMOC1, TBC1D13, C7orf57, FMC1-LUC7L2, SMARCD2, SKIC2, CH507-9B2.5, FN3KRP, SNTA1, ATAD3A, DHX37, RP11-274B21.3, FUBP3, ZER1, USP5, PEX5, CACTIN, MAN1B1,
NOXO1, JADE2, USP20, NOP9, KRI1, ZNF786, NFKBIL1, GOLGA2, CPSF4, IPO13, GGA1, TRPV1, ATP13A1, XRCC3, PANK4, VARS2, STPG3, MAU2, REXO4, PATZ1, IL11RA, EIF3B, HSD17B1P1, U2AF2, TSSK6,
HMCES, SMYD5, URGCP, PSMC3IP, TAB1, SBF1, CEP164, ULK3, PCYT2, LYG1, KRABD3, DHX30, AC002985.3, DMPK, WDR6, RUSF1, BRAT1, PIGO, TRMT1, RRP1B, POLL, ZFP69, UBE2M, TAF6, CC2D1B,
STRADA, WASH2P, EVI5L, ACSF2, GLE1, RBM14, C15orf62, RHOT2, AGFG2, AAMP, MLLT1, AL513523.1, AL513523.2, CDK11A, UCP3, PRPF19, PGBD1, ZNF890P, INTS4, CASC3, AUP1, PILRB, TFCP2, EBNA1BP2, CIZ1,
ZNF30, UCK1, LRRC45, PARP3, ZNF746, DUS1L, ZNF384, AVPR2, NUP85, AMBRA1, ZNF316, HDAC10, RP11-157L3.9, TSNARE1, ERCC3, GTPBP3, LONP1, QARS, UBXN6, ZXDC, NCKAP5L, CXXC1, PADI1, TRIT1, PABPN1,
RP11-274B21.4, ZBTB17, NAT9, CATSPER3, POLRMT, PRR22, RNF167, UBTF, SGSM2, DRC10, SF3B2, CEP131, ZNF740, ATRIP, GJD3, DDX49, DCST2, RNF40, BORCS8-MEF2B, ZNF18, SEC24C, SAP130, KIF7, RRP1, C9orf43

Transcription factor: ZNF212 (zinc finger protein 212)
